Organism: Homo sapiens
Source: Enrichr library GeDiPNet 2023
Set type: genes associated with a disease
Resource: http://gedipnet.bicnirrh.res.in/

Genes (28):
APC, C9orf72, CACNA1H, CCDC136, CHMP2B, DNAAF4, DNAH11, GABRA1, GABRB3, GABRG2, GCLC, GRN, INIP, JRK, MAPT, OPA3, PCSK6, PLA2G6, PNKP, PSEN1, RBFOX2, SARDH, SLC2A1, SQSTM1, STIM1,
TMEM106B, TREM2, VCP

Set: Dyslexia
